# synaptic vesicle budding from presynaptic endocytic zone membrane

Organism: Macaca mulatta
Source: Gene Ontology annotations
Aspect: biological process
Evidence codes: IBA biological aspect of ancestor

Evagination of the presynaptic membrane, resulting in the formation of a new synaptic vesicle.

Genes annotated directly: involved in, IBA (5):
DNM1 DNM2 DNM3 MX1 MX2

Identifier: GO:0016185
Synonyms: synaptic vesicle budding from pre-synaptic membrane; synaptic vesicle budding involved in synaptic vesicle endocytosis
Parent terms: is a synaptic vesicle budding; part of synaptic vesicle endocytosis
